# regulation of cell population proliferation

Organism: Xenopus tropicalis
Source: Gene Ontology annotations
Aspect: biological process
Evidence codes: IBA biological aspect of ancestor; IEA electronic annotation; ISS sequence or structural similarity

Any process that modulates the frequency, rate or extent of cell proliferation.

Genes annotated directly (1):
- gnl3 (guanine nucleotide binding protein-like 3 (nucleolar)): acts upstream of or within, ISS

Genes annotated directly: acts upstream of or within, IEA (16):
jag1, birc6, nacc1, atg13, tial1, arg1, sav1, cdk6, shh, col18a1, nacc2, dnaja3, s100a11, erbb4, pid1, erbb2

Genes annotated directly: involved in, IBA (27):
- alk (ALK receptor tyrosine kinase)
- bricd5 (BRICHOS domain containing 5)
- gkn1 (gastrokine 1)
- gkn1.2 (gastrokine 1, gene 2)
- jun (jun proto-oncogene)
- junb (jun B proto-oncogene)
- jund (jun D proto-oncogene)
- jund.2 (jun D proto-oncogene, gene 2)
- LOC100486572 (gastrokine-1)
- LOC100486730 (gastrokine-3)
- LOC116409490 (gastrokine-1-like)
- ltk (leukocyte receptor tyrosine kinase)
- stat1 (signal transducer and activator of transcription 1)
- stat2 (signal transducer and activator of transcription 2)
- stat3 (signal transducer and activator of transcription 3 gene 1)
- stat3.2 (signal transducer and activator of transcription 3, gene 2)
- stat4 (signal transducer and activator of transcription 4)
- stat5b (signal transducer and activator of transcription 5B)
- stat6 (signal transducer and activator of transcription 6)
- tfap2a (transcription factor AP-2 alpha)
- tfap2b (transcription factor AP-2 beta)
- tfap2c (transcription factor AP-2 gamma)
- tfap2d (transcription factor AP-2 delta)
- tfap2e (transcription factor AP-2 epsilon)
- tgfb1 (transforming growth factor beta 1)
- tgfb2 (transforming growth factor beta 2)
- tnfrsf9 (tumor necrosis factor receptor superfamily member 9)

Further genes annotated to more specific terms (161):
erbb3, aplnr, fgf23.2, meis1, lifr, ptk2b, cav2, men1, tent5b, ptgir, areg, pten, ereg, tgfa, fgf22, bmp7, jak3, kdrl, btg1, kit, il11, tafa1, igf1, ctla4, fgf3,
wwc1, cdkn1b, fgf9, ppard, kat7, radx, fgf1, fgf19, il34, slc39a9, meis2, tsc1, hras, LOC105945375, wt1, vegfc, LOC779549, sh3rf1, kank2, nras, cnmd, fgf4, pdcd1lg2, egf, gpr183.2,
tnfrsf21, fgfr4, myc, minar1, tmem119, fgfr3, spdya, nupr1, cd28, il11ra, cd22, flt3, clcf1, pdgfra, fgf10, csf3r, wwc2, bmp4, XB5893022, extl3, LOC105947943, tpd52, prlr, fgfr2, cdkn2b,
MGC75753, tnmd, flt4, pdgfrb, pdgfd, ctnnbip1, fgf5, il6st, jak2, fgf6, id2, ago3, rtkn2, jcad, fosl1, cd80, saal1, lgals9b, flcn, LOC116408210, dlec1, LOC100488442, igf2, LOC100494223, slc35f6,
cav1, cdknx, tsc22d1, cops9, bmpr2, yap1, pdgfa, srpk3, cupin1, fgf2, crlf1, bmpr1b, LOC101731191, sash3, cd86, cntfr, itgb3, fgf20, lgals9c, LOC101732940, btc, kitlg, cnot7, akirin1, LOC100496873,
cdkn2c, egfr, nf2, tnfrsf14, igf3, ptk2, hhla2, fgfr1, fgf8, fgf23, osmr, epgn, gdf2, apc, hbegf, csf1r, lgals9, ovol2, tnfsf13, btg2, mydgf, cupin1.2, fgf16, krasl, kdr,
tmem127, fbxo5, pdgfb, LOC100485014, kdm1a, lif, ovol3, LOC100489320, sh3bp4, dct, rb1cc1

Identifier: GO:0042127
Parent terms: is a regulation of cellular process
Regulates: regulates cell population proliferation
Child terms with annotated genes: positive regulation of cell population proliferation (110); negative regulation of cell population proliferation (53); regulation of skeletal muscle cell proliferation (2); regulation of osteoblast proliferation (1); regulation of smooth muscle cell proliferation (2); regulation of epithelial cell proliferation (20); regulation of cardiac muscle cell proliferation (1); regulation of leukocyte proliferation (22); regulation of stem cell proliferation (3); regulation of neural precursor cell proliferation (5)
